microRNA set: GO0060164 regulation of timing of neuron differentiation
Species: Mus musculus
Database: miEAA, miRWalk GO mature

microRNAs (4):
- mmu-let-7b-5p
- mmu-miR-23b-3p
- mmu-miR-7b-5p
- mmu-miR-9-5p
